Organism: Caenorhabditis elegans
Source: Gene Ontology annotations
Aspect: molecular function
Evidence codes: IBA biological aspect of ancestor; IDA direct assay; IEA electronic annotation; ISS sequence or structural similarity

Genes annotated directly (2):
- srp-2 (Serpin domain-containing protein): enables, IDA PMID:14739286; IEA
- srp-7 (Serpin domain-containing protein): enables, IEA; ISS PMID:16146754

Genes annotated directly: enables, IEA (47):
- F29G6.1 (Kazal-like domain-containing protein)
- K11D12.6 (BPTI/Kunitz inhibitor domain-containing protein)
- F47E1.2 (Solute carrier organic anion transporter family member)
- F32D8.7 (BPTI/Kunitz inhibitor domain-containing protein)
- K11D12.7 (BPTI/Kunitz inhibitor domain-containing protein)
- Y43F8B.3 (BPTI/Kunitz inhibitor domain-containing protein)
- T22F7.3 (BPTI/Kunitz inhibitor domain-containing protein)
- mec-9 (Kunitz/Bovine pancreatic trypsin inhibitor domain protein)
- C34F6.1 (BPTI/Kunitz inhibitor domain-containing protein)
- K11D12.11 (BPTI/Kunitz inhibitor domain-containing protein)
- F53B1.8 (Solute carrier organic anion transporter family member)
- srp-1 (Serpin domain-containing protein)
- agr-1 (Agrin)
- srp-6 (Serpin domain-containing protein)
- ZC84.6 (BPTI/Kunitz inhibitor domain-containing protein)
- srp-3 (Serpin domain-containing protein)
- srp-8 (Serpin domain-containing protein)
- ZK813.6 (Kazal-like domain-containing protein)
- Y49G5A.1 (BPTI/Kunitz inhibitor domain-containing protein)
- Y55F3BR.2 (BPTI/Kunitz inhibitor domain-containing protein;EB domain-containing protein)
- K12G11.6 (BPTI/Kunitz inhibitor domain-containing protein)
- bli-5 (Kunitz-type protein bli-5)
- E01G6.1 (BPTI/Kunitz inhibitor domain-containing protein)
- Y57E12AR.1 (BPTI/Kunitz inhibitor domain-containing protein)
- Y70G10A.3 (Solute carrier organic anion transporter family member)
- spon-1 (Spondin-1)
- tag-290 (BPTI/Kunitz inhibitor domain-containing protein)
- C54D10.10 (BPTI/Kunitz inhibitor domain-containing protein)
- ZC504.1 (BPTI/Kunitz inhibitor domain-containing protein)
- ZK287.4 (BPTI/Kunitz inhibitor domain-containing protein)
- ZC84.1 (uncharacterized protein)
- W05B2.2 (BPTI/Kunitz inhibitor domain-containing protein)
- crim-1 (Cysteine-rich motor neuron 1 protein;Cysteine-rich motor neuron 1 protein-like)
- C02F12.5 (BPTI/Kunitz inhibitor domain-containing protein C02F12.5)
- T21D12.12 (BPTI/Kunitz inhibitor domain-containing protein)
- T21D12.7 (BPTI/Kunitz inhibitor domain-containing protein)
- piit-1 (BPTI/Kunitz inhibitor domain-containing protein)
- K10D3.4 (BPTI/Kunitz inhibitor domain-containing protein)
- F30H5.3 (BPTI/Kunitz inhibitor domain-containing protein)
- C10G8.3 (BPTI/Kunitz inhibitor domain-containing protein)
- cpg-23 (BPTI/Kunitz inhibitor domain-containing protein)
- mig-6 (Papilin)
- K11D12.13 (BPTI/Kunitz inhibitor domain-containing protein)
- F47E1.4 (Solute carrier organic anion transporter family member)
- B0222.5 (BPTI/Kunitz inhibitor domain-containing protein)
- C10G8.2 (BPTI/Kunitz inhibitor domain-containing protein)
- K02G10.5 (Solute carrier organic anion transporter family member)

Genes annotated directly: enables, IEA; IBA (6):
- C08G9.2 (uncharacterized protein)
- C49H3.16 (BPTI/Kunitz inhibitor domain-containing protein)
- F22E12.1 (BPTI/Kunitz inhibitor domain-containing protein)
- mec-1 (BPTI/Kunitz inhibitor domain-containing protein;CRE-MEC-1 protein;Papilin)
- mlt-11 (Papilin)
- R12A1.3 (BPTI/Kunitz inhibitor domain-containing protein;Kunitz/Bovine pancreatic trypsin inhibitor domain protein)

GO term: serine-type endopeptidase inhibitor activity
Binds to and stops, prevents or reduces the activity of a serine-type endopeptidase.
Identifier: GO:0004867
Parent terms: is a endopeptidase inhibitor activity
